Organism: Xenopus laevis
Source: Gene Ontology annotations
Aspect: biological process
Evidence codes: IEA electronic annotation

Genes annotated directly: acts upstream of or within, IEA (4):
- poc1a.L (POC1 centriolar protein A L homeolog)
- poc1b.L (POC1 centriolar protein B L homeolog)
- ppargc1a.L (PPARG coactivator 1 alpha L homeolog)
- ppargc1a.S (PPARG coactivator 1 alpha S homeolog)

Further genes annotated to more specific terms (35):
- scnn1g.L (sodium channel, non voltage gated 1 gamma subunit L homeolog)
- il1b.S (interleukin 1 beta S homeolog)
- tsku.S (tsukushi, small leucine rich proteoglycan S homeolog)
- tal1.S (T-cell acute lymphocytic leukemia 1 S homeolog)
- ampd3.S (adenosine monophosphate deaminase 3 S homeolog)
- flcn.S (folliculin S homeolog)
- ubap2l.S (ubiquitin associated protein 2 like S homeolog)
- ildr1.L (immunoglobulin-like domain containing receptor 1 L homeolog)
- cftr.L (cystic fibrosis transmembrane conductance regulator L homeolog)
- has2.S (hyaluronan synthase 2 S homeolog)
- nemp1.L (nuclear envelope integral membrane protein 1 L homeolog)
- foxo1.L (forkhead box O1 L homeolog)
- flvcr1.S (FLVCR choline and heme transporter 1 S homeolog)
- lyn.L (LYN proto-oncogene, Src family tyrosine kinase L homeolog)
- vsig1.L (V-set and immunoglobulin domain containing 1 L homeolog)
- ampd2.S (adenosine monophosphate deaminase 2 S homeolog)
- epor.L (erythropoietin receptor L homeolog)
- ubap2.S (ubiquitin associated protein 2 S homeolog)
- scnn1a.L (sodium channel, non voltage gated 1 alpha subunit L homeolog)
- bbs1.L (Bardet-Biedl syndrome 1 L homeolog)
- ubap2.L (ubiquitin associated protein 2 L homeolog)
- tsku.L (tsukushi, small leucine rich proteoglycan L homeolog)
- slc15a4.L (solute carrier family 15 member 4 L homeolog)
- gata1.L (GATA binding protein 1 L homeolog)
- uba5.S (ubiquitin like modifier activating enzyme 5 S homeolog)
- nxnl2.L (nucleoredoxin like 2 L homeolog)
- lmo2.S (LIM domain only 2 S homeolog)
- scnn1b.L (sodium channel, non voltage gated 1 beta subunit L homeolog)
- metrnl.L (meteorin, glial cell differentiation regulator-like L homeolog)
- nemp1.S (nuclear envelope integral membrane protein 1 S homeolog)
- flvcr1.L (FLVCR choline and heme transporter 1 L homeolog)
- nxnl1.L (nucleoredoxin like 1 L homeolog)
- pm20d1.L (peptidase M20 domain containing 1 L homeolog)
- stat3.L (signal transducer and activator of transcription 3 gene 1 L homeolog)
- cybrd1.L (cytochrome b reductase 1 L homeolog)

GO term: multicellular organismal-level homeostasis
Any process involved in the maintenance of an internal steady state at the level of the multicellular organism.
Identifier: GO:0048871
Parent terms: is a multicellular organismal process; is a homeostatic process
Child terms with annotated genes: temperature homeostasis (4); tissue homeostasis (5); homeostasis of number of cells (14); anatomical structure homeostasis (5); energy homeostasis (7); multicellular organismal-level chemical homeostasis (6)
